Organism: Schizosaccharomyces pombe
Source: PomBase single-locus phenotype annotations

Genes whose perturbation gives this phenotype (2):
- act1 (actin): cps8-188 (amino_acid_mutation, Not assayed or wild type, microscopy) PMID:1524835
- par1 (serine/threonine protein phosphatase PP2A regulatory subunit B-56 Par1): par1delta (deletion, microscopy) PMID:10757751

Phenotype: mislocalized septum in stationary phase
A cell phenotype in which a cell has a septum in an abnormal location when the population in which the cell is found is in stationary phase.
Identifier: FYPO:0004294
Synonyms: abnormal septum location in stationary phase; abnormal septum position in stationary phase; asymmetric septum in stationary phase; asymmetrically located septum in stationary phase; mislocalised septum in stationary phase; misplaced septum in stationary phase
Parent terms: is a mislocalized septum
